Organism: Saccharomyces cerevisiae S288C
Source: Saccharomyces Genome Database phenotype annotations

Genes whose perturbation gives this phenotype (2):
- ACT1 (actin): conditional, classical genetics, permissive temperature (30°C) PMID:7744777
- PBS2 (mitogen-activated protein kinase kinase PBS2): unspecified, classical genetics, high osmolarity medium PMID:12506122

Phenotype: hyperosmotic stress resistance: normal (sodium chloride)
Parent terms: is a hyperosmotic stress resistance: normal
